microRNA set: KIAA0947
Species: Homo sapiens
Database: miEAA, NPInter mature

microRNAs (87):
- hsa-miR-33a-3p
- hsa-miR-526b-3p
- hsa-miR-593-3p
- hsa-miR-3158-3p
- hsa-miR-509-3-5p
- hsa-miR-1283
- hsa-miR-106b-3p
- hsa-miR-26b-3p
- hsa-miR-1301-3p
- hsa-miR-1206
- hsa-miR-96-3p
- hsa-miR-1205
- hsa-miR-16-1-3p
- hsa-miR-191-3p
- hsa-miR-15b-3p
- hsa-miR-498-5p
- hsa-miR-129-2-3p
- hsa-miR-548o-3p
- hsa-miR-1184
- hsa-miR-200b-3p
- hsa-miR-4269
- hsa-miR-4307
- hsa-miR-3163
- hsa-miR-545-3p
- hsa-miR-107
- hsa-miR-497-3p
- hsa-miR-555
- hsa-miR-105-3p
- hsa-miR-520d-3p
- hsa-miR-888-3p
- hsa-miR-20a-3p
- hsa-miR-18b-3p
- hsa-miR-520h
- hsa-miR-380-3p
- hsa-miR-548p
- hsa-miR-506-3p
- hsa-miR-3133
- hsa-miR-136-3p
- hsa-miR-7-2-3p
- hsa-miR-300
- hsa-miR-410-3p
- hsa-miR-200c-3p
- hsa-miR-7-1-3p
- hsa-miR-514b-3p
- hsa-miR-509-3p
- hsa-miR-590-3p
- hsa-miR-106a-3p
- hsa-miR-429
- hsa-miR-150-3p
- hsa-miR-1539
- hsa-miR-15a-3p
- hsa-miR-424-3p
- hsa-miR-195-3p
- hsa-miR-3120-3p
- hsa-miR-365a-3p
- hsa-miR-4328
- hsa-miR-671-3p
- hsa-miR-1197
- hsa-miR-1227-3p
- hsa-miR-449b-3p
- hsa-miR-3185
- hsa-miR-485-3p
- hsa-miR-1297
- hsa-miR-1284
- hsa-miR-148a-3p
- hsa-miR-4282
- hsa-miR-520g-3p
- hsa-miR-433-3p
- hsa-miR-544a
- hsa-miR-664a-3p
- hsa-miR-4465
- hsa-miR-17-3p
- hsa-miR-93-3p
- hsa-miR-196a-3p
- hsa-miR-186-3p
- hsa-miR-561-3p
- hsa-miR-381-3p
- hsa-miR-4252
- hsa-miR-1279
- hsa-miR-519d-3p
- hsa-miR-103a-2-5p
- hsa-miR-668-3p
- hsa-miR-26a-2-3p
- hsa-miR-660-5p
- hsa-miR-514a-3p
- hsa-miR-154-3p
- hsa-miR-524-3p
